microRNA set: mir-1634
Species: Gallus gallus
Database: miEAA, miRBase Family precursor

microRNAs (2):
gga-mir-1634-2, gga-mir-1634-1
